fatty acid amide hydrolase activity
Sus scrofa, Gene Ontology annotations

Catalysis of the hydrolysis of a fatty acid amide to yield a fatty acid.

Identifier: GO:0017064
Parent terms: is a hydrolase activity, acting on carbon-nitrogen (but not peptide) bonds, in linear amides
Aspect: molecular function
Evidence codes: IBA biological aspect of ancestor; IEA electronic annotation; ISS sequence or structural similarity

Genes annotated directly (2):
- FAAH (fatty acid amide hydrolase): enables, IEA; IBA; ISS
- NAAA (N-acylethanolamine acid amidase): enables, IEA
